Organism: Schizosaccharomyces pombe
Source: PomBase single-locus phenotype annotations

Genes whose perturbation gives this phenotype (1):
- cut14 (condensin complex SMC subunit Smc2): cut14-208 (amino_acid_mutation, Not assayed or wild type, microscopy) PMID:18362178

Phenotype: abolished centromeric DNA separation
A cellular process phenotype observed in the vegetative growth phase of the life cycle in which mitotic sister chromatid separation does not occur at the centromeric regions. The remainder of the sister chromatids may or may not separate.
Identifier: FYPO:0004507
Synonyms: abolished centromeric DNA separation during mitosis; abolished centromeric DNA separation during vegetative growth; abolished DNA separation at centromere; abolished mitotic centromeric DNA separation; abolished mitotic sister chromatid separation at centromere
Parent terms: is a abnormal mitotic sister chromatid separation
